P2rx4
Mus musculus, miEAA, NPInter mature

microRNAs (12):
- mmu-miR-1961
- mmu-miR-196a-5p
- mmu-miR-196b-5p
- mmu-miR-409-3p
- mmu-miR-532-5p
- mmu-miR-6339
- mmu-miR-6349
- mmu-miR-6386
- mmu-miR-7a-5p
- mmu-miR-7b-5p
- mmu-miR-876-5p
- mmu-miR-98-5p
